# outer dynein arm docking complex

Organism: Rattus norvegicus
Source: Gene Ontology annotations
Aspect: cellular component
Evidence codes: IEA electronic annotation; ISO sequence orthology; ISS sequence or structural similarity

A complex which stabilizes the binding of and correctly positions the outer dynein arm complex along an A-tubule of the flagellar axoneme outer doublet microtubules.

Genes annotated directly (2):
- Odad4 (outer dynein arm docking complex subunit 4): part of, IEA; ISO
- Odad1 (outer dynein arm docking complex subunit 1): part of, ISS

Identifier: GO:0120228
Parent terms: is a protein-containing complex; part of axoneme
